# chemical compound accumulation: decreased (L-gamma-glutamyl-L-cysteine)

Organism: Saccharomyces cerevisiae S288C
Source: Saccharomyces Genome Database phenotype annotations

Genes whose perturbation gives this phenotype (1):
- ERG6 (sterol 24-C-methyltransferase): null, classical genetics, catechol (1.6mg/ml), 70.52-fold decrease in the levels of L-γ-glutamylcysteine in the null mutant compared to a 17.27-fol PMID:38450166

Parent terms: is a chemical compound accumulation: decreased
